# varicose veins

Organism: Rattus norvegicus
Source: Rat Genome Database disease ontology annotations
Evidence codes: ISO sequence orthology

A vein disease that is characterized by swollen, twisted veins visible just under the surface of the skin.

Genes annotated directly (19):
- Abcc9 (ATP binding cassette subfamily C member 9): ISO from ClinVar PMID:22608503
- Acta2 (actin alpha 2, smooth muscle): ISO from ClinVar PMID:25741868
- Dll4 (delta like canonical Notch ligand 4): ISO PMID:26808710
- Dpt (dermatopontin): ISO from CTD PMID:17643059
- Dync2i1 (dynein 2 intermediate chain 1): ISO from ClinVar PMID:25741868
- Efnb2 (ephrin B2): ISO PMID:26808710
- Eln (elastin): ISO from ClinVar PMID:25741868
- Hey2 (hes-related family bHLH transcription factor with YRPW motif 2): ISO PMID:26808710
- Ildr1 (immunoglobulin-like domain containing receptor 1): ISO from ClinVar PMID:24033266
- Lum (lumican): ISO PMID:15871312
- Mgp (matrix Gla protein): ISO from CTD PMID:17643059
- Mmp1 (matrix metallopeptidase 1): ISO PMID:12175972
- Mmp9 (matrix metallopeptidase 9): ISO PMID:16465063
- Pecam1 (platelet and endothelial cell adhesion molecule 1): ISO PMID:26808710
- Sos1 (SOS Ras/Rac guanine nucleotide exchange factor 1): ISO from ClinVar PMID:17143285
- Timp1 (TIMP metallopeptidase inhibitor 1): ISO from CTD PMID:17643059
- Tnc (tenascin C): ISO from CTD PMID:17643059
- Vim (vimentin): ISO PMID:26808710
- Zfp469 (zinc finger protein 469): ISO from ClinVar PMID:25741868

Further genes annotated to more specific terms (17):
Casp9, Ehmt1, Esr2, Fas, Hfe, Hif1a, Hmox1, Hsp90aa1, Hspd1, Il1a, Il1b, Lepr, Mbl2, Mir21, Pdcd10, Pon1, Tsc2

Identifier: DOID:799
Synonyms: varices; varicose disease; varicose vein; varix; venous ectasia; venous varices
Parent terms: is a vein disease
Child terms with annotated genes: Varicose Ulcer (5); pelvic varices (12)
